Curated Gene Ontology annotations of one organism
Evidence codes: ISS sequence or structural similarity

plasma membrane (cellular component, GO:0005886)
- RHO (Rhodopsin): located in, ISS

Organism: Cambarellus shufeldtii
